# regulation of neurotrophin TRK receptor signaling pathway

Organism: Bos taurus
Source: Gene Ontology annotations
Aspect: biological process
Evidence codes: IEA electronic annotation

Any process that modulates the frequency, rate or extent of the neurotrophin TRK receptor signaling pathway.

Genes annotated directly (1):
- ZDHHC17 (zinc finger DHHC-type palmitoyltransferase 17): involved in, IEA

Further genes annotated to more specific terms (3):
- CYFIP1 (cytoplasmic FMR1 interacting protein 1)
- CYFIP2 (cytoplasmic FMR1 interacting protein 2)
- TMEM108 (transmembrane protein 108)

Identifier: GO:0051386
Synonyms: regulation of nerve growth factor receptor signalling pathway; regulation of NGF receptor signaling pathway; regulation of NGF receptor signalling pathway
Parent terms: is a regulation of signal transduction; is a regulation of cellular response to growth factor stimulus
Regulates: regulates neurotrophin TRK receptor signaling pathway
Child terms with annotated genes: positive regulation of neurotrophin TRK receptor signaling pathway (3)
